Curated Gene Ontology annotations of one organism
Evidence codes: ISS sequence or structural similarity

mitochondrial inner membrane (cellular component, GO:0005743)
- MT-CYB (Cytochrome b): located in, ISS

Organism: Scolomys ucayalensis
